# HECTD1

Organism: Homo sapiens
Source: miEAA, TransmiR Transcription factors precursor

microRNAs (3):
- hsa-mir-10396a
- hsa-mir-3648-2
- hsa-mir-4485
